Phenotype: decreased guard hair length
Species: Mus musculus
Database: Mouse Genome Informatics, Mammalian Phenotype annotations of single-gene genotypes
Description: reduction in the length of the long, straight truncal hairs that contain two air cells in the medulla
Identifier: MP:0009272
Synonyms: reduced guard hair length
Parent terms: is a abnormal guard hair length

Genes whose perturbation gives this phenotype (1):
- Tgfa (transforming growth factor alpha): Tgfa<wa1>/Tgfa<wa1>
